GO term: potassium ion leak channel activity
Species: Bos taurus
Database: Gene Ontology annotations
Description: Enables the transport of a potassium ion across a membrane via a narrow pore channel that is open even in an unstimulated or 'resting' state.
Identifier: GO:0022841
Parent terms: is a potassium channel activity; is a leak channel activity
Aspect: molecular function
Evidence codes: IBA biological aspect of ancestor; IEA electronic annotation; ISS sequence or structural similarity

Genes annotated directly (5):
- KCNK1 (potassium two pore domain channel subfamily K member 1): enables, ISS; IBA
- KCNK10 (potassium two pore domain channel subfamily K member 10): enables, IEA
- KCNK3 (potassium two pore domain channel subfamily K member 3): enables, IBA; IEA
- KCNK4 (potassium two pore domain channel subfamily K member 4): enables, IBA; IEA
- TMEM175 (transmembrane protein 175): enables, IEA; ISS; IBA

Genes annotated directly: enables, IBA (8):
- KCNK5 (potassium two pore domain channel subfamily K member 5)
- KCNK12 (potassium two pore domain channel subfamily K member 12)
- KCNK15 (potassium two pore domain channel subfamily K member 15)
- KCNK18 (potassium two pore domain channel subfamily K member 18)
- KCNK7 (potassium two pore domain channel subfamily K member 7)
- KCNK13 (potassium two pore domain channel subfamily K member 13)
- KCNK16 (potassium two pore domain channel subfamily K member 16)
- KCNK9 (potassium two pore domain channel subfamily K member 9)
